NAD-dependent deacetylase sirtuin-2 (SIRT2)
Therapeutic Target Database, patented-recorded target

Gene: SIRT2
Synonyms: SIR2like protein 2; SIR2L2; SIR2L; SIR2-like protein 2; Regulatory protein SIR2 homolog 2; NADdependent protein deacetylase sirtuin2; NAD-dependent protein deacetylase sirtuin-2
Class: Carbon-nitrogen hydrolase
EC number: EC 3.5.1.-
Function: Participates in the modulation of multiple and diverse biological processes such as cell cycle control, genomic integrity, microtubule dynamics, cell differentiation, metabolic networks, and autophagy. Plays a major role in the control of cell cycle progression and genomic stability. Functions in the antephase checkpoint preventing precocious mitotic entry in response to microtubule stress agents, and hence allowing proper inheritance of chromosomes. Positively regulates the anaphase promoting complex/cyclosome (APC/C) ubiquitin ligase complex activity by deacetylating CDC20 and FZR1, then allowing progression through mitosis. Associates both with chromatin at transcriptional start sites (TSSs) and enhancers of active genes. Plays a role in cell cycle and chromatin compaction through epigenetic modulation of the regulation of histone H4 'Lys-20' methylation (H4K20me1) during early mitosis. Specifically deacetylates histone H4 at 'Lys-16' (H4K16ac) between the G2/M transition and metaphase enabling H4K20me1 deposition by KMT5A leading to ulterior levels of H4K20me2 and H4K20me3 deposition throughout cell cycle, and mitotic S-phase progression. Deacetylates KMT5A modulating KMT5A chromatin localization during the mitotic stress response. Deacetylates also histone H3 at 'Lys-57' (H3K56ac) during the mitotic G2/M transition. Upon bacterium Listeria monocytogenes infection, deacetylates 'Lys-18' of histone H3 in a receptor tyrosine kinase MET- and PI3K/Akt-dependent manner, thereby inhibiting transcriptional activity and promoting late stages of listeria infection. During oocyte meiosis progression, may deacetylate histone H4 at 'Lys-16' (H4K16ac) and alpha-tubulin, regulating spindle assembly and chromosome alignment by influencing microtubule dynamics and kinetochore function. Deacetylates histone H4 at 'Lys-16' (H4K16ac) at the VEGFA promoter and thereby contributes to regulate expression of VEGFA, a key regulator of angiogenesis. Deacetylates alpha-tubulin at 'Lys-40' and hence controls neuronal motility, oligodendroglial cell arbor projection processes and proliferation of non-neuronal cells. Phosphorylation at Ser-368 by a G1/S-specific cyclin E-CDK2 complex inactivates SIRT2-mediated alpha-tubulin deacetylation, negatively regulating cell adhesion, cell migration and neurite outgrowth during neuronal differentiation. Deacetylates PARD3 and participates in the regulation of Schwann cell peripheral myelination formation during early postnatal development and during postinjury remyelination. Involved in several cellular metabolic pathways. Plays a role in the regulation of blood glucose homeostasis by deacetylating and stabilizing phosphoenolpyruvate carboxykinase PCK1 activity in response to low nutrient availability. Acts as a key regulator in the pentose phosphate pathway (PPP) by deacetylating and activating the glucose-6-phosphate G6PD enzyme, and therefore, stimulates the production of cytosolic NADPH to counteract oxidative damage. Maintains energy homeostasis in response to nutrient deprivation as well as energy expenditure by inhibiting adipogenesis and promoting lipolysis. Attenuates adipocyte differentiation by deacetylating and promoting FOXO1 interaction to PPARG and subsequent repression of PPARG-dependent transcriptional activity. Plays a role in the regulation of lysosome-mediated degradation of protein aggregates by autophagy in neuronal cells. Deacetylates FOXO1 in response to oxidative stress or serum deprivation, thereby negatively regulating FOXO1-mediated autophagy. Deacetylates a broad range of transcription factors and co-regulators regulating target gene expression. Deacetylates transcriptional factor FOXO3 stimulating the ubiquitin ligase SCF(SKP2)-mediated FOXO3 ubiquitination and degradation. Deacetylates HIF1A and therefore promotes HIF1A degradation and inhibition of HIF1A transcriptional activity in tumor cells in response to hypoxia. Deacetylates RELA in the cytoplasm inhibiting NF-kappaB-dependent transcription activation upon TNF-alpha stimulation. Inhibits transcriptional activation by deacetylating p53/TP53 and EP300. Deacetylates also EIF5A. Functions as a negative regulator on oxidative stress-tolerance in response to anoxia-reoxygenation conditions. Plays a role as tumor suppressor. NAD-dependent protein deacetylase, which deacetylates internal lysines on histone and alpha-tubulin as well as many other proteins such as key transcription factors.

Drugs by highest clinical status
Patented: BDBM50363780 (inhibitor); BDBM50363782 (inhibitor); AC1LFGWU (inhibitor); ZINC915379 (inhibitor); US9359293, TM (inhibitor); US9359293, TA (inhibitor); BDBM50363773 (inhibitor); US9359293, TB (inhibitor); AC1LOJYQ (inhibitor)
Investigative: AGK2 (inhibitor); INDUS-815C (inhibitor)
